Organism: Homo sapiens
Source: ChEA3 tissue library, cervix
Content: genes co-expressed with the factor in samples of this tissue

Co-expressed genes (300):
MIPEPP1, GABRB2, COX6CP10, RP11-667M19.5, ATP5MFP6, RP11-692E14.1, FABP5P15, RP11-927P21.6, RP4-581O6.1, H3P26, GTF3AP1, AC013286.1, ZSCAN5DP, MYL6P2, AC016909.2, MTND4LP9, RP11-478C1.8, NUTM2HP, AC131056.6, RP4-612C19.2, RP11-356O22.4, AC013410.2, RP3-407E4.3, RP11-460B17.1, AIG1P1,
RP3-406A7.5, AC013410.1, MYBPH, RAC1P7, COX7A2P1, RP11-382D8.3, ATP6V0CP2, RP11-95J11.1, RP11-624D20.1, PHB1P2, RP11-109M19.4, RP11-57B24.2, ANP32CP, TPM3P1, BANF1P1, MYOCD, SNRPGP3, PHF5AP1, RLIMP2, RP3-348I23.3, EIF4HP1, COX6B1P5, PRPS1P2, RPS2P41, CYCSP11,
RP11-81B10.2, RP11-302M6.4, RP11-764I5.1, RP11-927P21.12, DPRXP3, IGKV1OR2-108, AC005351.1, SEPTIN7P1, GTF2IP9, ALG3P1, KRT8P4, AC007312.3, DDI2, SERBP1P4, TRAJ30, GGT8P, RPEL1, CTC-830E23.1, HSFX2, AC006987.4, RP11-241J12.1, CTD-2339M3.1, MRPL35P1, ATP5MC1P6, AC083862.6,
WFDC12, LDHAL6FP, RANP9, BX072566.1, CBX3P5, TBCAP2, CTC-493P15.2, MTCO3P2, RP11-95I19.2, POTED, RP11-101O6.2, AC079741.2, C1orf146, OCLM, SPDYE21, MTATP6P24, MORF4L1P1, ZNF29P, RP4-592A1.2, COX5BP2, RP11-9M16.3, RP11-46A10.6, RPS3P2, ST8SIA3, MED1,
H2AZP4, AADACL3, GATA1, RP5-1073F15.1, UBE2CP1, AC010132.11, SNX18P7, RP11-572M11.2, RP11-457I16.4, MROH5, RP4-758J24.4, MINDY4, RP11-504G3.4, RP11-410C4.2, AC023271.1, H1-1, COX7CP1, YPEL5P2, RP13-685P2.7, RCVRN, OR5BH1P, RAP1AP, EIF4BP5, OR52J1P, MARK3P3,
ANGPTL8, RPL12P44, DADB-127H9.10, TEX38, CTD-2017C7.3, TMEM72, AC114812.9, PIP5K1A, MFSD1P1, CTD-2228K2.2, HDAC1P2, RP11-629O1.3, COQ10BP2, RP11-328C8.2, NBPF2P, RP11-8L18.2, AP000351.4, RP11-167P22.4, FCF1P7, RP11-512F24.1, AC005033.6, RP11-731C17.1, RP11-63A23.2, RP11-11N6.1, DMRTC1,
CHCHD4P3, OR6W1P, BTF3L4P1, DMRTC1B, MAP2K4P1, COLEC10, RP11-548K12.12, POGZ, RP4-814D15.1, FOSL1P1, SELENOV, RP11-240B13.2, KCNIP3, MARK2P9, RP11-248E9.4, RP11-692M12.5, RP11-831F12.3, AVPR2, KIF25, TTC23L, AMMECR1LP1, CHODL, AC010878.3, RP11-662B19.1, LRRC38,
RP11-309L24.6, RPS15AP10, OR7E155P, NUTM1, SH3GL1P1, OR7E117P, PLET1, ATP1B1P1, TNMD, RP4-581F12.1, RPS20P33, SORCS1, TBX20, RP11-174O3.3, RP3-497J21.1, AURKC, INSRR, RP11-214K3.5, AL121578.7, TCF20, RP11-12A20.11, FBXW4P1, PDE1C, RHBDL3, RP11-82K18.2,
SHMT1P1, KRT17P7, COX6CP13, ANO7, CTB-2L9.1, RP11-641C17.1, BNIP3P42, RP11-20I20.1, PTPRT, CHIAP2, HIPK2, TMPRSS6, CTD-3088G3.4, RP11-1281K21.9, SLC13A4, RP11-325E14.5, UBE2E1, HOXB9, HNRNPH1P1, CTD-2146O16.1, DEFB132, RP11-268I9.1, RP11-556O9.3, ARL5AP2, NANOGP5,
FSTL4, RP11-726G23.12, NOP9, CACNA2D4, RP3-466I7.1, RPS14P4, RP3-425C14.6, AC007256.5, RP11-1060J15.3, DNAI2, SYCP2L, PPIAP30, RP11-62J1.3, HIGD1AP16, CCT7P1, LL0XNC01-131B10.2, RP11-255A11.4, RP11-427P5.3, PBX2, RP11-95P9.1, PHB1P21, CBLN3, RPL26P9, GABRQ, RBMS1P1,
DRP2, ZCCHC2, RPL12P20, DAMA-236L13.20, SH3BP5, CTAGE14P, MORF4L1P7, RP11-206F17.2, RPL7P26, WNK1, CTC-432M15.3, RP11-325E5.4, CDY7P, RP11-131M6.3, RP11-733D4.2, NLRP6, HSPE1P2, RP13-225O21.5, VSTM2B, MTND1P3, PHB1P15, CTD-2544L4.1, OR5D18, RP11-12J10.3, SPINT5P,
VDAC1P11, RP11-411G7.2, RP11-352B15.5, UBE2Q2P4Y, UBE2Q2P5Y, RP11-715F3.1, AC002400.1, SPRING1, RP11-291L19.1, RPL36AP48, ARK2C, CTD-2012J19.1, RP11-553D4.2, SYT2, FLACC1, OCM, SLCO2A1, CAV3, DYRK1A, NACAD, TMTC2, ARR3, DRC11, TNPO3, WDR82P1

Transcription factor: DUX4 (double homeobox 4)
